Disease: autoimmune lymphoproliferative syndrome type 2B
Species: Danio rerio
Database: Alliance of Genome Resources disease annotations
Description: An autoimmune lymphoproliferative syndrome that has material basis in homozygous mutation in the CASP8 gene on chromosome 2q33.
Identifier: DOID:0110116
Synonyms: ALPS2B; ALPS with recurrent viral infections; autoimmune lymphoproliferative syndrome type 2B (ALPS2B); autoimmune lymphoproliferative syndrome, type IIB; autoimmune lymphoproliferative syndrome with recurrent viral infections; caspase 8 deficiencies
Parent terms: is a autosomal recessive disease; is a autoimmune lymphoproliferative syndrome
Evidence codes: IEA electronic annotation

Associated genes (1):
- casp8 (caspase 8, apoptosis-related cysteine peptidase): implicated via orthology, IEA based on CASP8 (Hsa), Casp8 (Mmu)
